Organism: Pseudomonas aeruginosa PAO1
Source: Gene Ontology annotations
Aspect: molecular function
Evidence codes: IBA biological aspect of ancestor; IEA electronic annotation

Genes annotated directly (2):
- fadB: enables, IEA
- PA4015 (hypothetical protein): enables, IBA

GO term: 3-hydroxyacyl-CoA dehydratase activity
Catalysis of the reaction: a 3-hydroxy-fatty acyl-CoA = a (2E)-enoyl-CoA + H2O.
Identifier: GO:0018812
Parent terms: is a enoyl-CoA hydratase activity
